Splat_349, allen brain
Homo sapiens, Human Reference Atlas ASCT+B tables

Located in: medulla oblongata
Organ: allen brain
References: Siletti, Kimberly et al. 2022. "Transcriptomic diversity of cell types across the adult human brain." bioRxiv. https://doi.org/10.1101/2022.10.12.511898; https://doi.org/10.1101/2022.10.12.511898

Gene markers (3):
GBX2-AS1 HOXD3 TSPAN18
